Cxxc1 (CXXC finger protein 1)
Mus musculus, TransmiR v3, ChIP-seq

Level 1: binding at a predicted promoter (83):
mmu-mir-7683, mmu-mir-8107, mmu-mir-687, mmu-mir-342, mmu-mir-701, mmu-mir-7235, mmu-mir-7000, mmu-mir-12192, mmu-mir-25, mmu-mir-3076, mmu-mir-3473d, mmu-mir-19b-1, mmu-mir-92a-1, mmu-mir-12193, mmu-mir-7658, mmu-mir-7012, mmu-mir-5104b, mmu-mir-1946b, mmu-mir-7053, mmu-mir-6922, mmu-mir-1192, mmu-mir-12197, mmu-mir-1199, mmu-mir-6941, mmu-mir-6899,
mmu-mir-12205, mmu-mir-6917, mmu-mir-21a, mmu-mir-6236, mmu-mir-6995, mmu-mir-1964, mmu-mir-7237, mmu-mir-6951, mmu-mir-7088, mmu-mir-3547, mmu-mir-5106, mmu-mir-93, mmu-mir-19a, mmu-mir-18a, mmu-mir-12206, mmu-mir-5136, mmu-mir-20a, mmu-mir-183, mmu-mir-3569, mmu-mir-7089, mmu-mir-497b, mmu-mir-7046, mmu-mir-6921, mmu-mir-182, mmu-mir-1945,
mmu-mir-12191, mmu-mir-5130, mmu-mir-7006, mmu-mir-331, mmu-mir-126a, mmu-mir-138-2, mmu-mir-12180, mmu-mir-6929, mmu-mir-6940, mmu-mir-12201, mmu-mir-5627, mmu-mir-5620, mmu-mir-8109, mmu-mir-1955, mmu-mir-101c, mmu-mir-7223, mmu-mir-1898, mmu-mir-5615-1, mmu-mir-706, mmu-mir-762, mmu-mir-6402, mmu-mir-17, mmu-mir-107, mmu-mir-6994, mmu-mir-106b,
mmu-mir-5119, mmu-mir-12202, mmu-mir-96, mmu-mir-6943, mmu-mir-760, mmu-mir-7655, mmu-mir-340, mmu-mir-1956

Level 2: binding at a promoter supported by high-throughput data (183):
mmu-let-7a-1, mmu-let-7d, mmu-let-7f-1, mmu-let-7g, mmu-let-7i, mmu-mir-101a, mmu-mir-103-1, mmu-mir-103-2, mmu-mir-1191a, mmu-mir-128-1, mmu-mir-1291, mmu-mir-1306, mmu-mir-148a, mmu-mir-148b, mmu-mir-149, mmu-mir-15b, mmu-mir-16-2, mmu-mir-1843b, mmu-mir-186, mmu-mir-1893, mmu-mir-1902, mmu-mir-1927, mmu-mir-1929, mmu-mir-1930, mmu-mir-1931,
mmu-mir-1936, mmu-mir-1938, mmu-mir-1943, mmu-mir-1947, mmu-mir-1958, mmu-mir-1967, mmu-mir-1981, mmu-mir-1982, mmu-mir-1b, mmu-mir-207, mmu-mir-26b, mmu-mir-2861, mmu-mir-29b-2, mmu-mir-29c, mmu-mir-3058, mmu-mir-3060, mmu-mir-3061, mmu-mir-3064, mmu-mir-3068, mmu-mir-3084-2, mmu-mir-3087, mmu-mir-3092, mmu-mir-3094, mmu-mir-3098, mmu-mir-30c-1,
mmu-mir-30e, mmu-mir-3108, mmu-mir-3112, mmu-mir-32, mmu-mir-33, mmu-mir-335, mmu-mir-3473g, mmu-mir-3474, mmu-mir-350, mmu-mir-3535, mmu-mir-3572, mmu-mir-3618, mmu-mir-3960, mmu-mir-423, mmu-mir-491, mmu-mir-5098, mmu-mir-5101, mmu-mir-5113, mmu-mir-5125, mmu-mir-5128, mmu-mir-5131, mmu-mir-5616, mmu-mir-5618, mmu-mir-5619, mmu-mir-5623,
mmu-mir-568, mmu-mir-6371, mmu-mir-6399, mmu-mir-6403, mmu-mir-6407, mmu-mir-6418, mmu-mir-6516, mmu-mir-677, mmu-mir-686, mmu-mir-6896, mmu-mir-6898, mmu-mir-6900, mmu-mir-6904, mmu-mir-6907, mmu-mir-6910, mmu-mir-6911, mmu-mir-6912, mmu-mir-6914, mmu-mir-6915, mmu-mir-6920, mmu-mir-6926, mmu-mir-6930, mmu-mir-6931, mmu-mir-6932, mmu-mir-6933,
mmu-mir-6935, mmu-mir-6936, mmu-mir-6948, mmu-mir-6952, mmu-mir-6955, mmu-mir-6958, mmu-mir-6959, mmu-mir-6974, mmu-mir-6975, mmu-mir-6976, mmu-mir-6979, mmu-mir-6984, mmu-mir-6986, mmu-mir-6988, mmu-mir-6991, mmu-mir-6993, mmu-mir-6997, mmu-mir-6998, mmu-mir-6999, mmu-mir-7013, mmu-mir-7016, mmu-mir-7019, mmu-mir-702, mmu-mir-7021, mmu-mir-7024,
mmu-mir-7026, mmu-mir-7033, mmu-mir-7038, mmu-mir-7039, mmu-mir-7041, mmu-mir-7042, mmu-mir-7054, mmu-mir-7060, mmu-mir-7061, mmu-mir-7063, mmu-mir-7065, mmu-mir-7067, mmu-mir-7068, mmu-mir-7069, mmu-mir-7071, mmu-mir-7073, mmu-mir-7075, mmu-mir-7077, mmu-mir-7078, mmu-mir-7079, mmu-mir-7081, mmu-mir-7082, mmu-mir-7087, mmu-mir-709, mmu-mir-7090,
mmu-mir-7115, mmu-mir-719, mmu-mir-721, mmu-mir-7227, mmu-mir-7231, mmu-mir-7238, mmu-mir-744, mmu-mir-7578, mmu-mir-7647, mmu-mir-7650, mmu-mir-7651, mmu-mir-7652, mmu-mir-7654, mmu-mir-7657, mmu-mir-7660, mmu-mir-7666, mmu-mir-7669, mmu-mir-7670, mmu-mir-7674, mmu-mir-7675, mmu-mir-7682, mmu-mir-7a-1, mmu-mir-8092, mmu-mir-8093, mmu-mir-8094,
mmu-mir-8097, mmu-mir-8101, mmu-mir-8102, mmu-mir-8104, mmu-mir-8108, mmu-mir-8112, mmu-mir-8118, mmu-mir-877
